G protein-coupled receptor signaling pathway coupled to cGMP nucleotide second messenger
Gallus gallus, Gene Ontology annotations

The series of molecular signals generated as a consequence of a G protein-coupled receptor binding to its physiological ligand, followed by activation of guanylyl cyclase (GC) activity and a subsequent increase in the concentration of cyclic GMP (cGMP).

Identifier: GO:0007199
Synonyms: G protein signaling, coupled to cGMP nucleotide second messenger; G protein signalling, coupled to cGMP nucleotide second messenger; G-protein coupled receptor signaling pathway coupled to cGMP nucleotide second messenger; G-protein signaling, coupled to cGMP nucleotide second messenger; G-protein signalling, coupled to cGMP nucleotide second messenger; GPCR signaling pathway via activation of guanylate cyclase activity
Parent terms: is a G protein-coupled receptor signaling pathway, coupled to cyclic nucleotide second messenger
Aspect: biological process
Evidence codes: IEA electronic annotation

Genes annotated directly (1):
- AGTR2 (angiotensin II receptor type 2): involved in, IEA
